Organism: Homo sapiens
Source: Enrichr library Rummagene signatures
Set type: gene sets mined from supplementary tables of open-access papers
Resource: https://rummagene.com/

Labelled up (362):
TAS2R4, CHRNA9, S1PR3, IHO1, HOXC4, CCDC81, GPR6, CFAP91, PCDHB13, UGT3A1, SPRR2A, NAP1L1, CATSPERQ, DDX43, PRH2, ST13P5, AKAP14, ABCC10, KRTAP10-12, FAHD2B, DDX6, NAT8, MFSD6L, SLC18A3, CFAP141,
UGT3A2, NRK, POU3F4, OR11H6, AJM1, FOXD4L4, OR5H8, PCDHGA1, OR52I2, RIPPLY1, OR4L1, SERPINB2, SLC38A4, PCDHB15, ZNF486, OR5H15, GEMIN7, SPRR2E, KRTAP10-4, SUCNR1, TSSK6, NUTM2E, PTCHD3, EPHA5, HOXD12,
MAP4K2, KIR2DS1, PRB4, TAS2R36, CEACAM18, KLHDC8B, H2BC1, TAS2R33, NUTM2A, H2BC13, ADIPOQ, OR1S2, LIPF, OR7A2P, F8A1, FCGR2C, PCDHA1, AVPR1B, PCDHA7, PPIP5K1, SPINK1, HTR1B, PCDHB8, WT1, KRTAP10-2,
PRR23B, KIR3DL2, LRRC42, KIR3DS1, PFN3, PRR23A, PCDHB10, USP50, HSD11B1, TAS2R31, GATA2, OR5H1, OR4N5, NPY2R, SLC5A7, OR6K3, LCE6A, TAS2R3, LRRTM2, GPR149, FABP1, PCDHA6, CRHBP, TAS2R43, FOXD4,
KLRC4, ZNF45, FCGR2A, OR4M2, SSMEM1, PCDHB3, KRTAP19-1, GDF1, ACOT6, OR4K15, ANKRD1, RGS13, OR8U1, CFH, OR4C12, KRTAP19-5, KIR3DL3, PCDHA2, KIR2DL4, IRX2, RBM46, TIMM10, ACAP1, KIR2DL3, NEFM,
POU4F2, CASP12, SCRG1, ZNF729, TAS2R19, CEACAM20, OR52I1, NAB1, TCHHL1, KIR2DS5, UTS2, NKAPL, LRRC18, ZPBP2, FOXD4L6, OR2T12, MS4A14, SPRR2D, PCDHB4, PTH, NMBR, KRTAP19-6, SLC25A51, TAS2R30, PCDHA8,
ZNF107, FAXDC2, PRB3, MS4A5, VN1R5, S100A1, FBLL1, SLFN14, PKIG, ZNF722, BCL2L2, OR52E6, ST8SIA3, DMRTC1, REP15, SLITRK2, PRH1, ZNF91, OR5D18, TACR3, NCF1, NUTM2F, OR2T8, GPR75, FOXD4L5,
DRD4, MYCT1, MSANTD3, ZNF880, KIR3DL1, PCDHA5, FAM24B, PRB1, MS4A2, CRB3, PCDHA13, CHRND, SPRR2B, KIR2DS3, ADGRL4, OR52E8, C1D, KRTAP10-10, MST1L, OR4C16, DMRTC1B, FERD3L, HTRA4, SLC17A3, PCDHB2,
EPHX2, TMPRSS12, RLN1, FOXD4L3, OR4M1, FAHD2A, GJA10, KLHL34, ANAPC16, KCNJ3, KIR2DL1, SLC25A52, SLC25A2, MST1, KIR2DL5B, ST13, CD52, PCDHA11, KIR2DL5A, KIR2DP1, CD2, SYT10, PCDHB9, UCN, KLRC1,
IFI44, PARP6, KRTAP10-3, F8A2, KRTAP10-1, PF4V1, FOXD4L1, OR52K1, GLP2R, KRTCAP3, FLACC1, PTGDR2, PCDHB5, KRTAP10-5, ZNF679, FOXG1, PPP1R3G, KIR2DS4, ZNF99, LRRTM1, ST13P4, KIR3DP1, PCDHA3, GSX1, KRTAP10-11,
SLC6A15, KRTAP10-6, TAS2R14, CCL7, SPRR2F, CCR5, XCL2, ZNF382, TEK, FCGR2B, OR8U9, GPR25, TAS2R45, SPDYE4, DMRTA1, PCDHA9, PRLHR, KIR2DL2, PF4, ZNF575, CCDC91, NUTM2B, NCF1B, PCDHA4, NHLRC1,
OR6C1, F2RL1, ADAM30, MARCHF11, OR5K1, NUTM2G, COX6A2, TAS2R20, KRTAP10-8, LIPI, PDZK1, FAM24A, MRRF, GPR21, ZNF506, F8A3, SRY, MGAT4C, OR13F1, URAD, MSTN, FCER1A, SPRR2G, PDZK1P1, PENK,
SST, GPR52, TAS2R46, MELK, PRR23C, SSTR1, VPS54, KRT26, PCDHB7, CD164L2, UIMC1, NUTM2D, DHX32, CYP7A1, NAT8B, PRB2, PSMA8, ZFP37, FANCD2OS, DNALI1, RLN2, ZNF735, FAM217A, FAM216B, OR52K2,
KIR2DS2, KRTAP19-3, KRTAP10-9, PCDHB12, NAT1, CIART, GKN2, GPHB5, OR4F15, ZNF208, CXADR, SPRR1A, TAC1, ZNF112, OR1S1, CD40LG, XCL1, SOX1, OR2T33, RGN, NCF1C, CLDN20, SESTD1, OR5AC1, SULT4A1,
ZMAT1, GNRHR, PCDHB11, PCDHB6, OR5K2, OR4M2B, WIPF2, OR5H2, VN1R17P, GPR101, NAT2, TAS2R50

Set: PMC5838208-12539 2018 285 MOESM1 ESM.xlsx-Body regions-At Least Medium Up Methylated Body Regions
Study: PMC5838208
